NONHSAG030396
Homo sapiens, miEAA, NPInter mature

microRNAs (17):
- hsa-miR-130a-3p
- hsa-miR-133b
- hsa-miR-139-3p
- hsa-miR-140-3p
- hsa-miR-208a-3p
- hsa-miR-208b-3p
- hsa-miR-23a-3p
- hsa-miR-23b-3p
- hsa-miR-23c
- hsa-miR-28-3p
- hsa-miR-300
- hsa-miR-323a-3p
- hsa-miR-381-3p
- hsa-miR-499a-3p
- hsa-miR-613
- hsa-miR-7-2-3p
- hsa-miR-9-5p
